GO term: host-mediated perturbation of symbiont process
Species: Dictyostelium discoideum
Database: Gene Ontology annotations
Description: The process in which an host alters or subverts a process in a symbiont organism. The symbiont is defined as the smaller of the organisms involved in a symbiotic interaction.
Identifier: GO:0051851
Synonyms: modulation by host of symbiont process
Parent terms: is a modulation of process of another organism
Aspect: biological process
Evidence codes: IMP mutant phenotype

Genes annotated directly (1):
- DDB_G0279823 (hypothetical protein): acts upstream of or within, IMP PMID:33583106
